# Sepiapterin reductase deficiency

Organism: Homo sapiens
Source: Enrichr library Rare Diseases AutoRIF ARCHS4 Predictions
Set type: genes associated with a disease
Resource: https://amp.pharm.mssm.edu/geneshot/

Genes (200):
ANGPTL3, ALB, SLC22A1, TAT, APOC4-APOC2, A1CF, OSGIN1, CD63, AGXT, SERPINA4, HSD17B14, ITIH1, APOC3, C4BPA, AFM, PLOD3, SERPINA1, ADH1A, HAO2, ACOX2, PON1, GCG, ABCB11, ABCB4, DPYS,
TMPRSS6, RBP4, UGT2B7, SLC24A5, INHBC, A1BG, CYP4A22, QPCT, CRYL1, GRN, LDHD, F7, PCK1, F11, CFHR3, NAGLU, C3P1, AGXT2, CPB2, GOLT1A, ADH1C, RNF19B, PON3, FGB, SLC2A2,
CHGB, HRG, CYP2E1, UGT1A4, PRODH2, G6PC1, F13B, LRG1, C4A, MAT1A, ACSM5, MTARC2, RGN, ADH4, SEC16B, ANG, OCA2, APOF, PAH, CYP2B6, TMEM176A, SHMT1, MAOB, FTCD, GLYAT,
HNF4A, PC, OGDHL, HPX, CFHR4, SLCO1B1, APOA5, SCG5, FCN2, HPN, SERPINA10, GBA1, ASGR2, PCSK2, SERPINC1, C8B, CYP27A1, NR1I2, PLG, GJB1, GPT, ABCG8, AMBP, CTSZ, ACAT1,
SLC25A47, LPA, MTND4P20, APOC2, UROC1, RNASEK, CTSD, CYP2C8, MLXIPL, CYP4F2, GNMT, PGLYRP2, F2, MST1, GCKR, FGA, ACOT12, GRINA, TTR, GAMT, FGG, CFHR2, GLYCTK, PCBD1, CYP2C9,
C8A, ARG1, C2, MBL2, DMGDH, FGL1, BHMT, GYS2, ALDH4A1, PROC, RP4-608O15.3, HGD, BAAT, ORM2, PLGLB2, AKR1C4, TMEM176B, BHMT2, APCS, GPR137B, VTN, CLCN7, F9, CYP4A11, CYP8B1,
HGFAC, RP5-966M1.6, UGT1A1, SERPINF2, POR, CFB, ADH6, SDS, APOH, ACSM2A, CYP2A6, NAT2, FTL, SAA4, AOX1, HSD17B6, OTC, BCAP31, ARHGEF10L, KNG1, F12, GC, EPHX1, MLANA, C6,
CPE, CFHR5, HPD, NINJ1, ITIH4, APOC1, FMO3, TM4SF4, ITIH3, WI2-1896O14.1, ACSM2B, HPR, UGT2B4, HEXA, ORM1, SLC22A7, TDO2, UGT1A3, EHHADH, C9, SLC38A4, CYSTM1, SPSB1, SOX10, HAO1
